hsa-let-7a-5p
Homo sapiens, Harmonizome dataset MiRTarBase microRNA Targets

Link: http://mirtarbase.mbc.nctu.edu.tw/php/detail.php?mirtid=MIRT006405
Set type: microRNA
Association: target gene-microRNA associations from low-throughput or high-throughput microRNA targeting studies
Measurement: association by data aggregation

Genes (329):
ACAD8, ACTB, ACVR1B, ADSL, AGO1, AGO2, AGO4, AIDA, AKAP17A, ALDH7A1, AMMECR1, AMPD2, ANGEL2, ANKRD17, ANO6, AOC2, APP, ARID3B, ARL6IP6, ARRDC1-AS1, ARRDC3, ASCC3, ASPM, ATG4C, ATP2A2,
ATP2B1, ATP6V1B2, ATXN2L, B4GALNT3, BAZ1B, BAZ2A, BCAT1, BCL2, BCL2L11, BCOR, BIRC6, BMPR1B, BNIP3L, BPTF, BRD10, BSDC1, BTBD1, BUD13, C1GALT1, C2CD4A, CAMK2D, CAND2, CARHSP1, CASP3, CASP8,
CASP9, CCNB2, CCND2, CCNG1, CD276, CD2AP, CD55, CDC25B, CDC7, CDK6, CDKN1A, CEP170B, CFL2, CLPB, CNBP, CNOT9, CNTRL, COPZ1, COX14, CRYBG3, CS, CSNK2A1, CTDP1, CYP2R1, DDX18,
DEGS1, DENND11, DHX57, DHX9, DICER1, DNAJC6, DPH5, DSC3, DYNC2H1, E2F1, E2F2, EEF2, EGFR, EGR3, EIF3C, ERN1, EXPH5, EZH2, F2R, FAM13C, FAM171A2, FARSA, FBXW2, FKBP8, FNDC3A,
FNIP1, FOXA1, FOXJ3, G2E3, GADD45GIP1, GBF1, GCN1, GGPS1, GLUL, GORASP2, GP5, GPM6B, GPN1, GTF2I, GTF3C1, GTF3C5, H1-0, H1-3, H2BC18, H2BC21, H4C4, HAS2, HDAC5, HMGA1, HMGA2,
HMGN2, HNRNPDL, HNRNPUL1, HOXA6, HOXB4, HOXC4, HRAS, HSF2, HUWE1, IARS1, IFT56, IGF2, IL6, ILKAP, INTS12, IPO7, ITGB3, ITM2B, IVD, JAZF1, JPH4, KCTD1, KDM6B, KPNA6, KRAS,
KRTAP19-1, LARP1, LHFPL2, LILRB4, LIN28A, LIX1L, LMNA, LRRC37A2, LRRC42, LTA4H, MAP3K1, MAPK11, MCM3AP, MED13L, MEIS1, MEPCE, METTL6, MIB1, MPL, MRPL15, MRPS2, MRS2, MT-ATP6, MT-CO1, MT-CO2,
MT-ND1, MT-ND2, MT-ND5, MTFR1L, MTHFD1, MTUS1, MYC, MYO9A, NAA35, NCBP1, NDUFAF3, NDUFAF7, NDUFS2, NEFM, NEU3, NF2, NFATC2IP, NFKB1, NID2, NIPBL, NKAPD1, NKIRAS2, NME4, NOLC1, NPC1,
NPTX1, NR1I2, NRAS, NUDT4, NUDT5, NUP58, ORAI2, OTULIN, PALD1, PAQR5, PAXBP1, PCIF1, PDE4DIP, PEX14, PHF6, PHTF2, PIGN, PIK3R1, PLOD1, PNRC1, POU3F2, PPP2R2A, PRDM1, PREB, PSMA2,
PTGES2, PTP4A1, QKI, RAB13, RAD21, RANBP2, RAVER1, RAVER2, RBFOX2, RBM6, RBMXL1, REPS1, RIOK3, RPL30, RPL35A, RPL4, RPL9, RPS10, RPS13, RPS15A, RPS24, RPS3A, RPS4X, RPSA, RRM2,
S100PBP, SAMD4B, SAMTOR, SEL1L3, SESN1, SESN2, SETD7, SF3A1, SFSWAP, SHMT2, SIK1, SKA3, SLC20A1, SLC35A4, SLC35C1, SLC35D4, SMARCAD1, SMG7, SMPDL3B, SNRPC, SNX2, SNX6, SP1, SPATS2, SPTBN1,
SRSF2, SYNPR, SYVN1, TAB2, TAF5, TAF5L, TAF9B, TARS1, TCERG1, THBS1, TMED7, TMEM165, TMEM39A, TMEM64, TMX2, TRAF7, TRIM5, TRIM71, TRIO, TRRAP, TSPAN3, TTC22, TUSC2, UBA6, UBAP2,
UBAP2L, UBE2Q1, UBE3C, UBOX5, UHRF1, UHRF2, UNK, UPP2, USP14, UTP4, VAV2, VDR, VGLL4, WDR46, WDR6, WIPI2, WWP2, ZC3H18, ZCCHC9, ZFP36L1, ZMYM3, ZNF260, ZNF264, ZNF555, ZNF609,
ZNF629, ZNF644, ZNF746, ZNF780A
